Organism: Homo sapiens
Source: miEAA, GO Annotations indirect mature

microRNAs (226):
hsa-miR-1-3p hsa-miR-101-3p hsa-miR-106b-5p hsa-miR-1185-5p hsa-miR-1193 hsa-miR-1207-3p hsa-miR-1245a hsa-miR-125a-3p hsa-miR-1262 hsa-miR-1275 hsa-miR-129-5p hsa-miR-1293 hsa-miR-1294 hsa-miR-1296-5p hsa-miR-1299 hsa-miR-1321 hsa-miR-137-3p hsa-miR-138-5p hsa-miR-139-5p hsa-miR-142-3p hsa-miR-146a-5p hsa-miR-1470 hsa-miR-147a hsa-miR-147b-3p hsa-miR-149-3p
hsa-miR-149-5p hsa-miR-151a-3p hsa-miR-155-5p hsa-miR-15a-3p hsa-miR-15a-5p hsa-miR-16-1-3p hsa-miR-16-5p hsa-miR-181a-5p hsa-miR-182-5p hsa-miR-185-5p hsa-miR-186-5p hsa-miR-18a-3p hsa-miR-194-5p hsa-miR-200b-3p hsa-miR-200c-3p hsa-miR-203a-3p hsa-miR-206 hsa-miR-210-3p hsa-miR-2113 hsa-miR-2115-3p hsa-miR-214-3p hsa-miR-215-3p hsa-miR-216a-5p hsa-miR-216b-5p hsa-miR-218-5p
hsa-miR-22-5p hsa-miR-224-5p hsa-miR-2392 hsa-miR-24-3p hsa-miR-2467-3p hsa-miR-2467-5p hsa-miR-2681-5p hsa-miR-26b-5p hsa-miR-2909 hsa-miR-296-3p hsa-miR-29c-3p hsa-miR-300 hsa-miR-3065-5p hsa-miR-30a-5p hsa-miR-3134 hsa-miR-3150b-3p hsa-miR-3158-3p hsa-miR-3165 hsa-miR-3178 hsa-miR-3179 hsa-miR-32-5p hsa-miR-3202 hsa-miR-329-3p hsa-miR-335-5p hsa-miR-33a-5p
hsa-miR-33b-3p hsa-miR-33b-5p hsa-miR-340-5p hsa-miR-342-3p hsa-miR-342-5p hsa-miR-34a-5p hsa-miR-34c-5p hsa-miR-3605-5p hsa-miR-361-5p hsa-miR-362-3p hsa-miR-363-5p hsa-miR-3678-3p hsa-miR-3679-3p hsa-miR-3679-5p hsa-miR-3688-5p hsa-miR-3691-3p hsa-miR-371a-5p hsa-miR-371b-5p hsa-miR-372-5p hsa-miR-373-5p hsa-miR-374c-5p hsa-miR-377-3p hsa-miR-381-3p hsa-miR-3934-3p hsa-miR-3934-5p
hsa-miR-3936 hsa-miR-3941 hsa-miR-423-5p hsa-miR-424-3p hsa-miR-4257 hsa-miR-4271 hsa-miR-429 hsa-miR-4306 hsa-miR-4316 hsa-miR-432-5p hsa-miR-4328 hsa-miR-4433a-3p hsa-miR-4446-3p hsa-miR-4447 hsa-miR-4472 hsa-miR-4477b hsa-miR-4480 hsa-miR-4483 hsa-miR-449a hsa-miR-449b-5p hsa-miR-4525 hsa-miR-4533 hsa-miR-4534 hsa-miR-4644 hsa-miR-466
hsa-miR-4665-5p hsa-miR-4672 hsa-miR-4693-3p hsa-miR-4694-5p hsa-miR-4701-3p hsa-miR-4711-3p hsa-miR-4720-3p hsa-miR-4723-5p hsa-miR-4724-5p hsa-miR-4725-3p hsa-miR-4728-5p hsa-miR-4739 hsa-miR-4743-3p hsa-miR-4747-5p hsa-miR-4751 hsa-miR-4756-5p hsa-miR-4762-5p hsa-miR-4768-3p hsa-miR-4783-5p hsa-miR-4784 hsa-miR-4804-3p hsa-miR-485-3p hsa-miR-497-5p hsa-miR-5003-5p hsa-miR-5010-5p
hsa-miR-5088-5p hsa-miR-513a-5p hsa-miR-5192 hsa-miR-5196-5p hsa-miR-520a-5p hsa-miR-520d-5p hsa-miR-524-5p hsa-miR-525-5p hsa-miR-539-5p hsa-miR-541-5p hsa-miR-543 hsa-miR-548au-3p hsa-miR-548az-5p hsa-miR-548c-3p hsa-miR-548n hsa-miR-548t-5p hsa-miR-551b-5p hsa-miR-561-3p hsa-miR-5698 hsa-miR-574-5p hsa-miR-580-3p hsa-miR-586 hsa-miR-603 hsa-miR-6077 hsa-miR-6128
hsa-miR-615-3p hsa-miR-616-5p hsa-miR-625-5p hsa-miR-633 hsa-miR-644a hsa-miR-655-3p hsa-miR-6736-5p hsa-miR-6741-5p hsa-miR-6743-3p hsa-miR-6745 hsa-miR-675-5p hsa-miR-6756-5p hsa-miR-6766-5p hsa-miR-6773-3p hsa-miR-6780b-5p hsa-miR-6785-5p hsa-miR-6786-5p hsa-miR-6793-3p hsa-miR-6804-5p hsa-miR-6818-5p hsa-miR-6821-3p hsa-miR-6825-5p hsa-miR-6828-5p hsa-miR-6830-5p hsa-miR-6847-5p
hsa-miR-6861-3p hsa-miR-6867-5p hsa-miR-6870-5p hsa-miR-6883-5p hsa-miR-6888-3p hsa-miR-6888-5p hsa-miR-7-1-3p hsa-miR-7-2-3p hsa-miR-7106-5p hsa-miR-7109-5p hsa-miR-7111-5p hsa-miR-764 hsa-miR-765 hsa-miR-8079 hsa-miR-8082 hsa-miR-8084 hsa-miR-8485 hsa-miR-875-3p hsa-miR-877-3p hsa-miR-891a-3p hsa-miR-92a-1-5p hsa-miR-92a-2-5p hsa-miR-93-5p hsa-miR-96-5p hsa-miR-98-3p
hsa-miR-98-5p

microRNA set: positive regulation of DNA-templated transcription initiation (GO:2000144)
